# prostate carcinoma

Organism: Mus musculus
Source: Rat Genome Database disease ontology annotations
Evidence codes: IDA direct assay; ISO sequence orthology

A prostate cancer that has material basis in abnormally proliferating cells derives from epithelial cells.

Genes annotated directly (41):
- Akt2 (Akt serine/threonine kinase 2): treatment, ISO PMID:24838891
- Angpt1 (angiopoietin 1): ISO PMID:11326698
- Atf4 (activating transcription factor 4): treatment, ISO PMID:25680860
- Azgp1 (alpha-2-glycoprotein 1, zinc): exacerbates, ISO PMID:11309332
- Bad (BCL2-associated agonist of cell death): ISO PMID:11781193
- Bax (BCL2-associated X protein): disease progression, ISO PMID:17454944
- Bcl2l1 (BCL2-like 1): ISO PMID:17653717
- Bcl2l14 (BCL2 like 14): ISO PMID:14999772
- Bmp2 (bone morphogenetic protein 2): disease progression, ISO PMID:16519147
- Bmp4 (bone morphogenetic protein 4): disease progression, ISO PMID:16519147
- Casp6 (caspase 6): ISO PMID:11406539
- Cdk13 (cyclin dependent kinase 13): ameliorates, ISO PMID:33390186
- Cga (glycoprotein hormones, alpha subunit): ISO PMID:12180238
- Chi3l1 (chitinase 3 like 1): severity, ISO PMID:16372331
- Crkl (Crk like proto-oncogene, adaptor protein): ISO PMID:16391854
- E2f5 (E2F transcription factor 5): ameliorates, ISO PMID:33390186
- Eif3h (eukaryotic translation initiation factor 3, subunit H): ISO PMID:14997205
- Ghrh (growth hormone releasing hormone): ISO PMID:12364462
- Hdac2 (histone deacetylase 2): disease progression, ISO PMID:18212746
- Hdac3 (histone deacetylase 3): ISO PMID:18212746
- Hmbs (hydroxymethylbilane synthase): ISO PMID:16211407
- Igf1r (insulin-like growth factor I receptor): ISO PMID:18079205
- Inha (inhibin alpha): ISO PMID:11818495
- Jun (Jun proto-oncogene, AP-1 transcription factor subunit): ISO PMID:16413376
- Met (met proto-oncogene, receptor tyrosine kinase): disease progression, ISO PMID:7639332
- Mgp (matrix Gla protein): ISO PMID:1399132
- Mki67 (antigen identified by monoclonal antibody Ki 67): ISO PMID:22268182
- Mmp7 (matrix metallopeptidase 7): ISO PMID:11406539
- Nme1 (NME/NM23 nucleoside diphosphate kinase 1): ISO PMID:8618340
- Pdgfb (platelet derived growth factor subunit B): IDA PMID:23297038
- Pdgfd (platelet-derived growth factor, D polypeptide): disease progression, ISO PMID:21098708
- Plk1 (polo like kinase 1): ISO PMID:15948124
- Prkca (protein kinase C, alpha): ISO PMID:9474241
- Sars1 (seryl-tRNA synthetase 1): ISO PMID:26317032
- Skp2 (S-phase kinase-associated protein 2): ISO PMID:12670908
- Spint1 (serine protease inhibitor, Kunitz type 1): disease progression, ISO PMID:16492908
- Spp1 (secreted phosphoprotein 1): ISO PMID:16331611
- Stat3 (signal transducer and activator of transcription 3): ISO PMID:11987152; ISO PMID:18210874
- Stat6 (signal transducer and activator of transcription 6): ISO PMID:11912448
- Tmbim6 (transmembrane BAX inhibitor motif containing 6): ISO PMID:12875974
- Trp73 (transformation related protein 73): disease progression, ISO PMID:16254107

Further genes annotated to more specific terms (105):
Slc30a4, Pam, Cdkn1b, Esr1, Dnmt1, Ang, Raf1, Csf1r, Stat5a, Cdh1, Carm1, Chd1, Kdm1a, Cd9, Kdr, Fgfr1, Smad4, Ar, Apex1, Adipor1, Akr1c18, Adipoq, Areg, Rela, Chuk,
Trp53, Birc6, Zfp367, Ccnd1, Idh1, Fgf6, Mapk1, Prkcq, Fgf8, Fgf2, Kras, Clu, Cyp19a1, Trim24, Zfp217, Pdgfra, Mt2, Top2b, Pten, Pim1, Tert, Hdac1, Grb2, Btg2, Ccne1,
Insr, Cd46, Gstp1, Stk11, Amacr, Nfkbia, Pik3cb, Pik3ca, Esr2, Birc7, Tmprss2, Igf1, Ilk, Akt3, Rxra, Chd4, Aurka, Ccnb1, Ccne2, Asf1b, Aurkb, Timp4, Bin1, Pdpk1, Ctnnb1,
Phb1, St14, Fzd4, Dnmt3a, Cenpk, Map2k7, Camk2n1, Braf, Myc, Brca2, Ncoa2, Creb3l4, Ptgs2, Akt1, Hras, Lrp1, Map2k4, Map2k6, Fgfr2, Prss8, Nuf2, Trp63, Atm, Pdgfa, Dnmt3b,
Map2k1, Ikbkb, Stat1, Flt1, Lef1

Identifier: DOID:10286
Synonyms: carcinoma of prostate
Parent terms: is a prostate cancer; is a carcinoma
Child terms with annotated genes: castration-resistant prostate carcinoma (13); prostate adenocarcinoma (51); prostate small cell carcinoma (1); prostate carcinoma in situ (51)
